Disease: mitochondrial complex III deficiency nuclear type 9
Species: Mus musculus
Database: Alliance of Genome Resources disease annotations
Description: A mitochondrial complex III deficiency that has material basis in homozygous mutation in the UQCC3 gene on chromosome 11q12.
Identifier: DOID:0080118
Synonyms: MC3DN9
Parent terms: is a mitochondrial complex III deficiency
Evidence codes: IEA electronic annotation

Associated genes (1):
- Uqcc3 (ubiquinol-cytochrome c reductase complex assembly factor 3): implicated via orthology, IEA based on UQCC3 (Hsa)
